Organism: Homo sapiens
Source: Enrichr library Rummagene signatures
Set type: gene sets mined from supplementary tables of open-access papers
Resource: https://rummagene.com/

Labelled down (451):
ABCF1, ACACA, ACAT1, ACOT9, ACSM1, ACTBL2, ACTN1, ACTN4, ACTR1A, AHCY, AHNAK, AHSA1, AIMP2, AK1, ALDH18A1, ALDOA, ALDOC, ANP32B, ANXA1, ANXA5, ANXA6, AP3B1, APEX1, ARCN1, ARF4,
ARF6, ARFGEF2, ARHGDIA, ARL1, ARL2, ARPC3, ARPC5L, ATP1A1, ATP1B1, ATP5F1A, ATP5F1B, ATP5F1C, ATP5PB, ATP5PO, BAG2, BLVRA, BSG, C1QBP, CACYBP, CALM1, CALR, CAND1, CANX, CAP1, CAPG,
CAPN1, CAPN2, CAPNS1, CAPRIN1, CAPZB, CAV1, CAVIN1, CCT2, CCT3, CCT4, CCT5, CCT6A, CCT7, CCT8, CD44, CDK1, CFL1, CKAP4, CLIC1, CLTC, COPA, COPB1, COPB2, COPG1, CPNE1,
CPSF6, CPSF7, CSE1L, CSRP1, CTSD, DARS1, DCLK2, DCTN1, DDOST, DDX1, DDX17, DDX41, DDX5, DHX15, DHX9, DLAT, DLD, DMD, DNAJB11, DPM1, DSTN, EEF1B2, EEF1D, EEF1E1, EEF1G,
EEF2, EFCAB5, EHD1, EIF2AK2, EIF3D, EIF3F, EIF3L, EIF4A1, EIF4A3, ELAVL1, ENO1, ERO1A, ESYT1, ESYT2, FAM184B, FARSA, FARSB, FAU, FLII, FUBP3, FUS, G3BP1, G6PD, GANAB, GAPDH,
GLO1, GPI, GSN, GSS, GSTO1, GSTP1, HADH, HDLBP, HK1, HNRNPA0, HNRNPA2B1, HNRNPA3, HNRNPAB, HNRNPD, HNRNPK, HNRNPL, HNRNPM, HNRNPR, HNRNPU, HSD17B11, HSDL2, HSP90AA1, HSP90AA4P, HSP90AB1, HSP90AB3P,
HSP90B1, HSP90B2P, HSPA1A, HSPA4, HSPA5, HSPA8, HSPA9, HSPB1, HSPD1, HYOU1, IARS1, IFIT1, IFIT1B, IGF2BP2, ILF2, ILF3, IMMT, IMPDH2, IPO5, IPO7, IQGAP1, ITGA3, ITGB1, KHDRBS1, KHSRP,
KPNA2, KPNB1, KRT1, KRT10, KRT14, KRT18, KRT19, KRT2, KRT5, KRT6A, KRT6B, KRT6C, KRT7, KRT8, KRT9, LAMP2, LDHA, LDHB, LMNA, LMNB1, LRRC59, LUC7L2, MATR3, MCCC1, MCCC2,
MCM3, MCM5, MCM6, MDH2, MIF, MRPL12, MSN, MT-CO2, MTHFD1, MYDGF, MYH10, MYH14, MYH9, MYL6, MYL6B, MYL9, MYO18A, MYO1C, NACA, NAMPT, NAP1L1, NARS1, NCOR1, NIBAN2, NME1,
NME1-NME2, NME2, NME2P1, NONO, NPEPPS, NPM1, NPM3, NUCLEOLIN, NUDT13, NUDT21, NUP88, OAT, OPHN1, OSBPL8, P4HB, PA2G4, PAFAH1B3, PAICS, PARK7, PARP1, PC, PCBP1, PCCA, PCCB, PCDHB4,
PCNA, PDCD6IP, PDIA3, PDIA4, PDIA6, PEPD, PFKP, PFN1, PGK1, PHB1, PHB2, PKM, PLEC, PNP, PPIA, PPIB, PPM1F, PPP1R17, PRDX1, PRDX3, PRDX6, PRKRA, PSMA7, PSMB3, PSMC3,
PSMC6, PSMD1, PSMD2, PSMD3, PSMD5, PSME1, PSPC1, PTBP1, PTPRF, PYGB, RAB10, RAB14, RAB21, RACK1, RAN, RARS1, RBM14, RBM14-RBM4, RIGI, RIPOR1, RNH1, RO60, RPA1, RPL10A, RPL11,
RPL12, RPL13, RPL13A, RPL14, RPL15, RPL17, RPL18, RPL18A, RPL19, RPL21, RPL22, RPL23, RPL23A, RPL24, RPL27, RPL27A, RPL28, RPL3, RPL35A, RPL4, RPL7, RPL7A, RPL8, RPL9, RPLP1,
RPLP2, RPN1, RPN2, RPS10, RPS11, RPS13, RPS14, RPS15A, RPS16, RPS18, RPS19, RPS2, RPS20, RPS23, RPS25, RPS26, RPS26P11, RPS3, RPS3A, RPS4X, RPS5, RPS6, RPS7, RPS8, RPS9,
RPSA, RPSA2, RRBP1, RTCB, RTRAF, RUVBL1, RUVBL2, S100A7, S100A7A, S100A7P3, SEC22B, SEC23A, SERBP1, SERPINH1, SFPQ, SHMT2, SLC1A5, SLC25A11, SLC25A13, SLC25A3, SLC25A5, SLC2A1, SLC3A2, SMC2, SND1,
SNRPD2, SOD2, SOWAHA, SPTAN1, SRP14, SRSF3, SSBP1, SSR4, STAU1, STIP1, SUB1, SUMF2, SURF4, SYNCRIP, TAGLN2, TARS1, TCP1, TECR, TEKTIP1, TGM2, TIMM50, TKT, TMED10, TMEM109, TMEM177,
TMEM263, TMEM33, TMOD3, TMSB4X, TPI1, TPM1, TPM2, TPM3, TPM4, TPR, TPT1, TPT1P8, TRIM25, TUBA4A, TUBB, TUBB4A, TUBB4B, TUBB6, TUFM, TXN, U2AF2, UBA1, UBAP2L, VCL, VCP,
VDAC1, VDAC2, VIM, WAPL, WDFY3, WDR1, XPO1, XRCC5, XRCC6, YBX1, YWHAE, YWHAG, YWHAQ, YWHAZ, ZMYM4, ZMYND8, ZNF117, ZNF490, ZNF595, ZNF708, ZNF716, ZNF718, ZNF726, ZNF728, ZNF732,
ZNF90

Gene list: PMC6402854-aat9820 Table S1.xlsx-TROJAN MS data-The Mass Spectrometry Data Of Proteins Which Were Pull-Down By TROJAN And SYSL1
Study: PMC6402854
